Organism: Drosophila melanogaster
Source: FlyEnrichr library GO Biological Process GeneRIF Predicted zscore
Set type: genes predicted for the term from their co-expression with genes already linked to it

Genes (114):
- ths (thisbe)
- Toll-7 (Toll-7)
- Sema2b (Semaphorin 2b)
- dally (division abnormally delayed)
- Inx3 (Innexin 3)
- Antp (Antennapedia)
- hbs (hibris)
- sinu (sinuous)
- nub (nubbin)
- drl (derailed)
- exd (extradenticle)
- zip (zipper)
- jing (jing)
- E(spl)m7-HLH (Enhancer of split m7, helix-loop-helix)
- knk (knickkopf)
- Act5C (Actin 5C)
- ed (echinoid)
- eyg (eyegone)
- tup (tailup)
- tkv (thickveins)
- tnc (tenectin)
- CtBP (C-terminal Binding Protein)
- hth (homothorax)
- shf (shifted)
- drm (drumstick)
- fng (fringe)
- noc (no ocelli)
- Inx2 (Innexin 2)
- rols (rolling pebbles)
- Lrt (Leucine-rich tendon-specific protein)
- elB (elbow B)
- dac (dachshund)
- Cad99C (Cadherin 99C)
- robo2 (roundabout 2)
- Ser (Serrate)
- bowl (brother of odd with entrails limited)
- fj (four-jointed)
- sas (stranded at second)
- rn (rotund)
- uif (uninflatable)
- comm (commissureless)
- Gfat1 (Glutamine:fructose-6-phosphate aminotransferase 1)
- Tollo (tollo)
- ihog (interference hedgehog)
- N (Notch)
- tara (taranis)
- ptc (patched)
- Doc2 (Dorsocross2)
- mth (methuselah)
- AGO1 (Argonaute-1)
- numb (numb)
- vari (varicose)
- esg (escargot)
- Nrg (Neuroglian)
- vg (vestigial)
- crb (crumbs)
- Psi (P-element somatic inhibitor)
- shg (shotgun)
- Egfr (Epidermal growth factor receptor)
- ds (dachsous)
- qsm (quasimodo)
- salm (spalt major)
- PlexB (Plexin B)
- Cip4 (Cdc42-interacting protein 4)
- Diap1 (Death-associated inhibitor of apoptosis 1)
- ab (abrupt)
- vn (vein)
- Dlish (Dachs ligand with SH3s)
- pk (prickle)
- dlp (dally-like)
- Lac (Lachesin)
- fz2 (frizzled 2)
- Wnt5 (Wnt oncogene analog 5)
- Fas3 (Fasciclin 3)
- en (engrailed)
- bou (boudin)
- Sdc (Syndecan)
- Cad96Ca (Cadherin 96Ca)
- ec (echinus)
- trn (tartan)
- sano (serrano)
- hid (head involution defective)
- NetA (Netrin-A)
- B-H1 (BarH1)
- Cirl (Calcium-independent receptor for alpha-latrotoxin)
- esn (espinas)
- bab2 (bric a brac 2)
- dpp (decapentaplegic)
- 18w (18 wheeler)
- ci (cubitus interruptus)
- fra (frazzled)
- mirr (mirror)
- ss (spineless)
- Ten-a (Tenascin accessory)
- heph (hephaestus)
- grh (grainy head)
- Dad (Daughters against dpp)
- TBPH (TAR DNA-binding protein-43 homolog)
- grn (grain)
- Dll (Distal-less)
- ogre (optic ganglion reduced)
- ara (araucan)
- ft (fat)
- hh (hedgehog)
- EcR (Ecdysone receptor)
- Gli (Gliotactin)
- emc (extra macrochaetae)
- mew (multiple edematous wings)
- kkv (krotzkopf verkehrt)
- Nrx-IV (Neurexin IV)
- Sxl (Sex lethal)
- nkd (naked cuticle)
- sd (scalloped)
- sn (singed)

Gene list: pupal development (GO:0035209)
